# PMC11121563__F1

Organism: Homo sapiens
Source: Harmonizome dataset PFOCR Pathway Figure Associations 2024
Set type: pathway
Association: protein-pathway associations extracted from figures in published literature
Measurement: association by literature curation

Non-Coding RNA as Biomarkers and Their Role in the Pathogenesis of Gastric Cancer—A Narrative Review (Pathway Figure Optical Character Recognition, )

Genes (10):
BDNF, CCL18, CCL22, CEMIP, COL1A1, CYLD, HDAC7, MTOR, PIK3AP1, PTEN

Study: PMC11121563
Link: https://pfocr.wikipathways.org/figures/PMC11121563__F1.html
